Membraneless Organelle Assembly (GO:0140694)
Homo sapiens, Enrichr library GO Biological Process 2026

Set type: genes annotated to a Gene Ontology biological process
Resource: http://www.geneontology.org/

Genes (151):
ADIG, AGO2, ALKBH5, ANG, ANLN, AR, ASB2, ATXN2, ATXN2L, AUP1, BICD1, BIN2, BSCL2, C9orf72, CAPN3, CAPRIN1, CCDC61, CDS1, CDS2, CENPA, CENPC, CENPE, CENPF, CENPT, CENPW,
CEP63, CEP85, CIRBP, CSDE1, CSNK1D, DAB2IP, DAZAP2, DBNL, DDX3X, DDX6, DHX29, DHX37, DLGAP5, DYNC1H1, E2F4, EDC3, EIF1AX, EIF2A, EIF2S1, EIF4ENIF1, EIF5, EIF5B, FARP2, FITM1, FITM2,
FLII, FMR1, FUS, FXR1, G3BP1, G3BP2, GOLGA2, GRB7, H3-3A, H3-5, H3-7, H3Y1, H3Y2, HAUS1, HAUS2, HAUS3, HAUS4, HAUS5, HAUS6, HAUS7, HAUS8, HDAC3, HECA, INO80, JMJD6,
KASH5, KLHL41, LDAF1, LIAT1, LIMD1, LMOD1, LMOD2, LMOD3, LSM14A, LSM14B, LSM3, LSM4, MAPRE1, MAPRE2, MAPRE3, MAPT, MCIDAS, MIS12, MOSPD2, MYH6, MYL9, MYOZ1, NCOR1, NEK2, NEK6,
NEK7, NEURL2, NPM1, NUP62, OGFOD1, PATL1, PATL2, PGM5, PISD, PLA2G4C, POGZ, PPP2R1A, PPP2R1B, PRRC2C, PSPC1, RAB40C, RBM14, RC3H1, RCC1, RNF213, RPS23, RPS3, SAC3D1, SEPTIN12, SH3PXD2B,
SMIM22, SQLE, SQSTM1, STARD9, SUGT1, TIA1, TMOD1, TMOD2, TMOD3, TMOD4, TNKS, TNRC6A, TUBGCP2, TUBGCP3, TUBGCP4, TUBGCP5, TUBGCP6, UBAP2L, VCX, WNK1, WNK3, YTHDF1, YTHDF2, YTHDF3, ZAR1,
ZFYVE1
